CEP128
Homo sapiens, miEAA, miRTarBase mature

microRNAs (12):
- hsa-miR-375-3p
- hsa-miR-548t-3p
- hsa-miR-6755-3p
- hsa-miR-215-5p
- hsa-miR-367-5p
- hsa-miR-548ap-3p
- hsa-miR-4762-5p
- hsa-miR-193b-3p
- hsa-miR-192-5p
- hsa-miR-10a-5p
- hsa-miR-1267
- hsa-miR-548aa
